Organism: Homo sapiens
Source: Harmonizome dataset GO Biological Process Annotations 2025
Set type: biological process
Association: gene-biological process associations from curated gene annotations
Measurement: association by literature curation

Genes (10):
CALCA CARTPT GPR137 GPR137B IL6 INPP5D P2RX7 TMEM119 TNFAIP3 UBASH3B

Set: negative regulation of bone resorption
Any process that stops, prevents, or reduces the frequency, rate or extent of bone resorption. (Gene Ontology, GO_0045779)
Link: http://amigo.geneontology.org/amigo/term/GO:0045779
